Organism: Homo sapiens
Source: Harmonizome dataset HMDB Metabolites of Enzymes
Set type: metabolite
Association: protein-metabolite associations by manual literature curation
Measurement: association by literature curation

Genes (34):
CD36 LIPE PNLIP P4HB LIPG CPT1A PNLIPRP2 APOA4 LIPA MGLL LPL PNPLA3 DGAT1 LIPC APOC3 PNPLA4 CES1 MOGAT1 MOGAT3 APOB PLB1 DGAT2 MTTP CETP APOE
SLC27A1 CPT1B MOGAT2 APOA5 LIPF CPT2 PNLIPRP1 APOA1 CEL

Set: TG(24:1(15Z)/16:1(9Z)/18:3(9Z,12Z,15Z))
Link: http://www.hmdb.ca/metabolites/HMDB52054
